Transcription factor: ZNF142 (zinc finger protein 142)
Species: Homo sapiens
Database: ChEA3 tissue library, fibroblast
Content: genes co-expressed with the factor in samples of this tissue

Co-expressed genes (300):
SRCAP, PRPF8, KMT2D, HCFC1, EP300, POM121C, SRRM2, ZNF592, WDR4, PPRC1, LARP1, PRR12, TRRAP, POM121, PRRC2A, RPTOR, WNK1, HUWE1, HTT, RP11-241J12.1, CAD, CREBBP, BRPF3, NUP214, EIF4G1,
FGD1, SEC16A, MGRN1, ATXN2L, MTCYBP2, CNOT3, NUP153, SLC9A6, RP11-182J1.11, TMEM89, POLR2A, RP13-483F6.2, MTCL2, ARID1A, CDK12, ST13P4, SLC7A1, XPO6, SF1, STK35, ATN1, ZNF609, BAG6, MAST2, UBAP2L,
KMT2B, TREML3P, PCNX3, ZNF239, TMEM201, SNRNP200, VN1R82P, ANKRD52, POLR1A, SCAF4, SRRT, GSK3A, CPSF7, HNRNPUL1, CLUH, RP11-177A2.5, SMCR8, ARHGAP35, XPO5, NUP188, CYCSP10, SYMPK, NDOR1, UPF1, SAMD4B,
NUCLEOLIN, NACC1, MAML1, TAF4, SUPT6H, SMG7, CIC, CNOT1, TICRR, TOP3A, MTOR, PIGFP2, CHERP, SEC14L1, PATL1, B4GALT5, VAC14, MINK1, UBR4, ZNF324, SAFB, CDC42BPB, CASC3, BCL9L, NCOR2,
USP36, ZNF667, GCN1, GBF1, INTS1, PTBP1, GGA3, MED12, NCOA6, BRD1, RP13-150K15.1, KDM2A, MARK2, TNPO2, SSRP1, HNRNPAB, NOL6, CARM1, CIT, ERF, MDC1, EXOSC10, URB1, DAG1, ECPAS,
REXO1, MYBBP1A, TRAPPC10, PACS1, MAP4, ELF4, MYO9B, CCAR2, TRBV26OR9-2, AC011225.1, DHX37, VAV2, NOLC1, AKAP17A, BLTP2, SF3A1, PPP6R1, HERC2, CLN6, RP11-256K9.1, SIPA1L3, QSER1, ESPL1, PLCG1, DGKZ,
DCAF15, DIDO1, MED1, ILF3, INCENP, ARHGAP23, RERE, XPO7, PRKACA, CLSTN1, U2AF2, MKI67, ASXL2, FOXK2, ATP2A2, SLC41A1, PRKDC, GATAD2A, PIEZO1P1, CBL, SETD2, TBC1D10B, CIZ1, KHSRP, KIF1C,
ATG2A, ZMIZ2, SPINDOC, SPEN, ARHGEF11, GNB1, PPP1R12BP2, SLK, ZNF384, USP7, CAPN15, PCGF2, NPLOC4, DROSHA, KIF18B, ZZEF1, RP11-369K17.2, PBX2, CHD8, RAVER1, HDAC7, PABPC4, RP11-757C15.4, MTMR12, DNM2,
SCAF1, ACTN4, HASPIN, RTEL1, AP004289.2, PHF8, CAMSAP1, CMIP, HNRNPUL2-BSCL2, NSD2, NR2C2, UBTF, UBA1, FLII, SLC43A3, SMARCA4, SAP130, PIEZO1, SYNGAP1, UBE4B, RAPGEF1, UBN1, RELT, ACIN1, ACACA,
SCRIB, YEATS2, FBRS, LLGL1, RFWD3, AP2B1, SIK3, GNAS, MTA1, SKI, NRSN2, RP5-849L7.1, FOXP4, LASP1, RP11-529G21.3, TLN1, BAHD1, ZNF710, RABGAP1L, JADE2, XAB2, POLE, GGA2, ZDHHC5, ATP11A,
CEP85, RP11-224O19.5, PIP5K1A, MED25, TOPBP1, CLASP1, PPM1G, SPRY4, MICALL1, RIPOR1, CEP170B, HIRA, ITPR3, PHRF1, POGZ, TGFBRAP1, EDC4, RAPH1, PLCB3, SELENON, VARS1, DYNC1H1, MCM3AP, SF3B3, NOP2,
DVL3, DDX23, DNMT1, DOT1L, DIAPH1, GRK2, ZNF777, SETD1A, ATXN1L, ZNF865, ZNF687, RP11-478C1.8, CLPTM1, ZNF646, LIG3, CBX1, PXN, CKAP5, BGLAP, ENTREP3, MRTFA, TRIM28, NOTCH2, ZNF598, WBP11
